# response to thiabendazole

Organism: Dictyostelium discoideum
Source: Gene Ontology annotations
Aspect: biological process
Evidence codes: IMP mutant phenotype

Any process that results in a change in state or activity of a cell or an organism (in terms of movement, secretion, enzyme production, gene expression, etc.) as a result of a thiabendazole stimulus.

Genes annotated directly (1):
- tacc1 (transforming acidic coiled-coil-containing protein): acts upstream of or within, IMP PMID:20658257

Identifier: GO:0072712
Synonyms: response to TBZ
Parent terms: is a response to nitrogen compound
